gastrin-induced gastric acid secretion
Gallus gallus, Gene Ontology annotations

The regulated release of gastric acid induced by the interaction of gastrin with its receptor.

Identifier: GO:0001698
Parent terms: is a gastric acid secretion
Aspect: biological process
Evidence codes: IEA electronic annotation

Genes annotated directly (1):
- KCNQ1 (potassium voltage-gated channel subfamily Q member 1): involved in, IEA
